synapse assembly
Homo sapiens, Gene Ontology annotations

The aggregation, arrangement and bonding together of a set of components to form a synapse. This process ends when the synapse is mature (functional).

Identifier: GO:0007416
Synonyms: synapse biogenesis; synaptogenesis
Parent terms: is a cell junction assembly; is a synapse organization; part of nervous system development
Child terms with annotated genes: synaptic assembly at neuromuscular junction (6); synapse assembly involved in innervation (1); presynapse assembly (21); postsynapse assembly (22); excitatory synapse assembly (23); inhibitory synapse assembly (25)
Aspect: biological process
Evidence codes: IBA biological aspect of ancestor; IDA direct assay; IEA electronic annotation; IMP mutant phenotype; ISS sequence or structural similarity; NAS non-traceable author statement; TAS traceable author statement

Genes annotated directly (34):
- ACHE (acetylcholinesterase (Yt blood group)): involved in, TAS PMID:11283752
- ADGRL3 (adhesion G protein-coupled receptor L3): involved in, ISS; IBA
- BDNF (brain derived neurotrophic factor): involved in, IDA (occurs in hippocampus stratum radiatum) PMID:19036963
- CDH1 (cadherin 1): involved in, IBA; IEA
- CDK5 (cyclin dependent kinase 5): involved in, TAS PMID:21473899
- DNER (delta/notch like EGF repeat containing): involved in, NAS PMID:11950833
- FZD5 (frizzled class receptor 5): involved in, TAS PMID:24449494
- KIRREL3 (kirre like nephrin family adhesion molecule 3): involved in, ISS; IBA
- MAPT (microtubule associated protein tau): involved in, IMP (happens during sexually immature stage; occurs in CA3 field of hippocampus; regulates learning or memory; happens during prime adult stage; occurs in CA3 field of hippocampus) PMID:26704708
- NLGN2 (neuroligin 2): involved in, NAS PMID:10892652; ISS; IEA
- NLGN4X (neuroligin 4 X-linked): involved in, IMP PMID:37865312
- NRCAM (neuronal cell adhesion molecule): involved in, TAS PMID:8812479
- PCDHB10 (protocadherin beta 10): involved in, TAS PMID:12231349
- PCDHB11 (protocadherin beta 11): involved in, TAS PMID:12231349
- PCDHB13 (protocadherin beta 13): involved in, TAS PMID:12231349
- PCDHB14 (protocadherin beta 14): involved in, TAS PMID:12231349
- PCDHB16 (protocadherin beta 16): involved in, TAS PMID:12231349
- PCDHB2 (protocadherin beta 2): involved in, TAS PMID:12231349
- PCDHB3 (protocadherin beta 3): involved in, TAS PMID:12231349
- PCDHB4 (protocadherin beta 4): involved in, TAS PMID:12231349
- PCDHB5 (protocadherin beta 5): involved in, TAS PMID:12231349
- PCDHB6 (protocadherin beta 6): involved in, TAS PMID:12231349
- PCDHB9 (protocadherin beta 9): involved in, TAS PMID:12231349
- PLXND1 (plexin D1): involved in, ISS; IBA; IEA
- POU4F1 (POU class 4 homeobox 1): involved in, TAS PMID:8995448
- RAB29 (RAB29, member RAS oncogene family): involved in, IMP (occurs in T cell) PMID:26021297
- RYK (receptor like tyrosine kinase): involved in, NAS PMID:20004982
- SDK1 (sidekick cell adhesion molecule 1): involved in, ISS; IBA
- SDK2 (sidekick cell adhesion molecule 2): involved in, ISS; IBA; IEA
- SHANK2 (SH3 and multiple ankyrin repeat domains 2): involved in, ISS PMID:22699620
- SLITRK1 (SLIT and NTRK like family member 1): involved in, IMP PMID:27273464
- SLITRK6 (SLIT and NTRK like family member 6): acts upstream of or within, IMP PMID:23543054
- SPOCK2 (SPARC (osteonectin), cwcv and kazal like domains proteoglycan 2): involved in, NAS PMID:10386950
- ZDHHC2 (zDHHC palmitoyltransferase 2): involved in, IMP PMID:25589740; IBA; IEA

Genes annotated directly: involved in, IBA (11):
- PLXNA2 (plexin A2)
- VSIG10 (V-set and immunoglobulin domain containing 10)
- PLXNC1 (plexin C1)
- PLXNA3 (plexin A3)
- PLXNB2 (plexin B2)
- PLXNB3 (plexin B3)
- CDH2 (cadherin 2)
- PLXNA4 (plexin A4)
- PLXNB1 (plexin B1)
- ADGRF1 (adhesion G protein-coupled receptor F1)
- PLXNA1 (plexin A1)

Genes annotated directly: involved in, ISS (12):
- AKAP5 (A-kinase anchoring protein 5)
- DNM3 (dynamin 3)
- DRD1 (dopamine receptor D1)
- DSCAM (DS cell adhesion molecule)
- GRIA1 (glutamate ionotropic receptor AMPA type subunit 1)
- NLGN1 (neuroligin 1)
- NLGN3 (neuroligin 3)
- NLGN4Y (neuroligin 4 Y-linked)
- NRXN1 (neurexin 1)
- NRXN2 (neurexin 2)
- PTEN (phosphatase and tensin homolog)
- SHANK3 (SH3 and multiple ankyrin repeat domains 3)

Genes annotated directly: involved in, ISS; IEA (6):
DBNL DRD2 EGFLAM FARP1 FLRT3 GPM6A

Genes annotated directly: involved in, IEA (5):
- MAP1B (microtubule associated protein 1B)
- ERBB4 (erb-b2 receptor tyrosine kinase 4)
- DAG1 (dystroglycan 1)
- ADD2 (adducin 2)
- GPHN (gephyrin)

Further genes annotated to more specific terms (53):
- ADGRL2 (adhesion G protein-coupled receptor L2)
- BSN (bassoon presynaptic cytomatrix protein)
- C1QL2 (complement C1q like 2)
- C1QL3 (complement C1q like 3)
- CADM1 (cell adhesion molecule 1)
- CBLN4 (cerebellin 4 precursor)
- CLSTN2 (calsyntenin 2)
- CLSTN3 (calsyntenin 3)
- CNTN5 (contactin 5)
- CRK (CRK proto-oncogene, adaptor protein)
- CRKL (CRK like proto-oncogene, adaptor protein)
- CSMD2 (CUB and Sushi multiple domains 2)
- DVL1 (dishevelled segment polarity protein 1)
- EFHC2 (EF-hand domain containing 2)
- EFNB2 (ephrin B2)
- EPHB2 (EPH receptor B2)
- FBXO45 (F-box protein 45)
- FGF13 (fibroblast growth factor 13)
- FZD1 (frizzled class receptor 1)
- GABRA1 (gamma-aminobutyric acid type A receptor subunit alpha1)
- GABRA2 (gamma-aminobutyric acid type A receptor subunit alpha2)
- GABRA3 (gamma-aminobutyric acid type A receptor subunit alpha3)
- GABRA4 (gamma-aminobutyric acid type A receptor subunit alpha4)
- GABRA5 (gamma-aminobutyric acid type A receptor subunit alpha5)
- GABRA6 (gamma-aminobutyric acid type A receptor subunit alpha6)
- GABRB2 (gamma-aminobutyric acid type A receptor subunit beta2)
- GABRB3 (gamma-aminobutyric acid type A receptor subunit beta3)
- GABRE (gamma-aminobutyric acid type A receptor subunit epsilon)
- GABRG1 (gamma-aminobutyric acid type A receptor subunit gamma1)
- GABRG2 (gamma-aminobutyric acid type A receptor subunit gamma2)
- GABRG3 (gamma-aminobutyric acid type A receptor subunit gamma3)
- GRID2 (glutamate ionotropic receptor delta type subunit 2)
- HAPLN4 (hyaluronan and proteoglycan link protein 4)
- IL1RAPL1 (interleukin 1 receptor accessory protein like 1)
- LGI2 (leucine rich repeat LGI family member 2)
- LRP4 (LDL receptor related protein 4)
- LRRC4 (leucine rich repeat containing 4)
- MYCBP2 (MYC binding protein 2)
- NPAS4 (neuronal PAS domain protein 4)
- NPTX1 (neuronal pentraxin 1)
- NRXN3 (neurexin 3)
- NTNG2 (netrin G2)
- PCDH17 (protocadherin 17)
- PCLO (piccolo presynaptic cytomatrix protein)
- PTPRD (protein tyrosine phosphatase receptor type D)
- RELN (reelin)
- SKP1 (S-phase kinase associated protein 1)
- SRGAP2 (SLIT-ROBO Rho GTPase activating protein 2)
- SRGAP2C (SLIT-ROBO Rho GTPase activating protein 2C)
- WNT3A (Wnt family member 3A)
- WNT5A (Wnt family member 5A)
- WNT7A (Wnt family member 7A)
- ZDHHC12 (zDHHC palmitoyltransferase 12)
